peptidase inhibitor complex
Gallus gallus, Gene Ontology annotations

A protein complex which is capable of peptidase inhibitor activity.

Identifier: GO:1904090
Parent terms: is a protein-containing complex
Child terms with annotated genes: protease inhibitor complex (3)
Aspect: cellular component
Evidence codes: IEA electronic annotation

Genes annotated directly (2):
- CSTA (cystatin A): part of, IEA
- CTSB (cathepsin B): part of, IEA

Further genes annotated to more specific terms (3):
BIRC8, PLAT, MMP2
